Organism: Homo sapiens
Source: miEAA, miRTarBase mature

microRNAs (1):
hsa-miR-93-3p

microRNA set: LRRC34
